Organism: Macaca mulatta
Source: Gene Ontology annotations
Aspect: cellular component
Evidence codes: IEA electronic annotation

Genes annotated directly (2):
- TNNC1: part of, IEA
- TNNT2: part of, IEA

GO term: cardiac Troponin complex
A complex of accessory proteins (cardiac troponin T, cardiac troponin I and cardiac troponin C) found associated with actin in cardiac muscle thin filaments; involved in calcium regulation important for muscle contraction.
Identifier: GO:1990584
Parent terms: is a troponin complex
